Gene list: Excitatory Amino Acid Agonists
Species: Homo sapiens
Database: Harmonizome dataset CTD Gene-Chemical Interactions
Description: An agent that binds to and activates excitatory amino acid receptors. (Chemical Entities of Biological Interest Ontology, CHEBI_50103)
Link: http://ctdbase.org/detail.go?type=chem&acc=D018690
Set type: chemical
Association: gene-chemical associations by manual literature curation
Measurement: association by literature curation

Genes (17):
SIRT1, PLA2G4A, PARP1, TFAP2A, GRIN1, CAT, BAX, MAPK3, CXCR2, CXCL2, MAPK1, TFAP2B, GRIN3A, RELA, AIFM1, AKT1, GRIN2A
